# sensillum(WBbt:0006929)

Organism: Caenorhabditis elegans
Source: WormEnrichr library Anatomic Associations WormBase 2018
Set type: genes associated with an anatomical structure

Genes (28):
- ins-2 (putative insulin-like peptide beta-type 2)
- unc-43 (Calcium/calmodulin-dependent protein kinase II association-domain domain-containing protein;Calcium/calmodulin-dependent protein kinase type II)
- igcm-1 (B-cell receptor CD22-like)
- pkd-2 (Polycystin-2)
- osm-5 (Intraflagellar transport protein 88 homolog)
- csb-1 (DNA repair and recombination protein RAD54-like)
- pros-1 (Homeobox protein prospero homolog 1)
- bus-18 (Lysophosphatidylinositol acyltransferase 10)
- nhr-60 (Nuclear hormone receptor family member nhr-60)
- aqp-8 (Aquaporin-9)
- gei-8 (Nuclear receptor corepressor 1)
- nhx-9 (putative Na(+)/H(+) antiporter nhx-9)
- mua-3 (Transmembrane cell adhesion receptor mua-3)
- smp-1 (Sema domain-containing protein;Semaphorin-1A)
- nid-1 (Nidogen)
- mab-31 (Male abnormal protein mab-31)
- sti-1 (Stress-induced-phosphoprotein 1)
- lgc-35 (Gamma-aminobutyric acid receptor subunit beta)
- ptc-3 (Protein patched homolog 3)
- lov-1 (Location of vulva defective 1)
- nck-1 (NCK (Non-Catalytic region of tyrosine Kinase) adaptor protein family)
- seb-3 (G_PROTEIN_RECEP_F2_4 domain-containing protein)
- unc-6 (Netrin unc-6)
- smp-2 (Sema domain-containing protein)
- daf-1 (Cell surface receptor daf-1)
- chpf-2 (EF-hand domain-containing protein)
- unc-40 (Netrin receptor unc-40)
- let-756 (Protein let-756)
